Gene set: Flupirtine
Species: Homo sapiens
Database: Enrichr library MAGMA Drugs and Diseases
Set type: genes mapped to variants associated with a trait
Resource: https://github.com/nybell/drugsets/tree/main/DATA/GENESETS

Genes (18):
ADRA2A, CBX1, CYP2D6, CYP3A4, EHMT2, EYA2, HIF1A, HLA-DQB1, HLA-DRB1, HSD17B10, KCNJ3, KCNJ5, KCNJ6, KCNJ9, KCNQ1, KCNQ2, RGS4, VDR
